# PD135350

Organism: Homo sapiens
Source: Probes & Drugs

Targets (4):
- JAK1 (Janus kinase 1): covalent
- JAK2 (Janus kinase 2): covalent
- JAK3 (Janus kinase 3): covalent; biochemical pActivity 6.03
- TYK2 (tyrosine kinase 2): covalent
